dimetindene
Homo sapiens, DrugCentral

Targets (6):
- CHRM3 (cholinergic receptor muscarinic 3): pKi 6.72; gpcr
- CHRM5 (cholinergic receptor muscarinic 5): pKi 6.1; gpcr
- CHRM4 (cholinergic receptor muscarinic 4): pKi 6.39; gpcr
- CHRM1 (cholinergic receptor muscarinic 1): pKi 6.58; gpcr
- HRH1 (histamine receptor H1): pKi 9.16; gpcr
- CHRM2 (cholinergic receptor muscarinic 2): pKi 7.35; gpcr
